Organism: Rattus norvegicus
Source: Gene Ontology annotations
Aspect: molecular function
Evidence codes: IEA electronic annotation; ISO sequence orthology; ISS sequence or structural similarity

Genes annotated directly (1):
- Srpx2 (sushi-repeat-containing protein, X-linked 2): enables, ISS; IEA; ISO

GO term: hepatocyte growth factor binding
Binding to a hepatocyte growth factor.
Identifier: GO:0036458
Synonyms: HGF binding
Parent terms: is a growth factor binding
